Organism: Homo sapiens
Source: miEAA, NPInter mature

microRNAs (85):
- hsa-miR-548j-5p
- hsa-miR-2115-3p
- hsa-miR-548p
- hsa-miR-378c
- hsa-miR-497-3p
- hsa-miR-432-3p
- hsa-miR-559
- hsa-miR-3145-3p
- hsa-miR-654-3p
- hsa-miR-1183
- hsa-miR-16-1-3p
- hsa-miR-30d-3p
- hsa-miR-212-5p
- hsa-miR-548h-5p
- hsa-miR-15b-5p
- hsa-miR-548c-3p
- hsa-miR-30c-1-3p
- hsa-miR-3134
- hsa-miR-132-3p
- hsa-miR-503-3p
- hsa-miR-422a
- hsa-miR-7-2-3p
- hsa-miR-323a-3p
- hsa-miR-10b-3p
- hsa-miR-138-2-3p
- hsa-miR-548i
- hsa-miR-144-3p
- hsa-miR-3163
- hsa-miR-22-3p
- hsa-miR-374b-3p
- hsa-miR-187-3p
- hsa-miR-1269a
- hsa-miR-495-3p
- hsa-miR-3136-5p
- hsa-miR-302a-3p
- hsa-miR-3199
- hsa-miR-29a-3p
- hsa-miR-600
- hsa-miR-300
- hsa-miR-548b-3p
- hsa-miR-195-3p
- hsa-miR-548d-3p
- hsa-miR-466
- hsa-miR-1283
- hsa-miR-1193
- hsa-miR-129-5p
- hsa-miR-5688
- hsa-miR-493-3p
- hsa-miR-548a-5p
- hsa-miR-3169
- hsa-miR-511-5p
- hsa-miR-330-3p
- hsa-miR-340-5p
- hsa-miR-548w
- hsa-miR-30e-3p
- hsa-miR-93-3p
- hsa-miR-378b
- hsa-miR-574-3p
- hsa-miR-335-3p
- hsa-miR-18b-3p
- hsa-miR-1288-3p
- hsa-miR-616-3p
- hsa-miR-649
- hsa-miR-759
- hsa-miR-30b-3p
- hsa-miR-30a-3p
- hsa-miR-424-5p
- hsa-miR-106b-3p
- hsa-miR-6835-3p
- hsa-miR-378a-3p
- hsa-miR-369-3p
- hsa-miR-302f
- hsa-miR-151a-3p
- hsa-miR-19b-1-5p
- hsa-miR-513b-5p
- hsa-miR-624-3p
- hsa-miR-219a-2-3p
- hsa-miR-1279
- hsa-miR-1265
- hsa-miR-607
- hsa-miR-374a-3p
- hsa-miR-142-3p
- hsa-miR-127-3p
- hsa-miR-545-3p
- hsa-miR-541-3p

microRNA set: ZNF706
